Organism: Homo sapiens
Source: Harmonizome dataset DISEASES Text-mining Gene-Disease Association Evidence Scores 2025
Set type: disease
Association: gene-disease associations from automated text-mining of biomedical literature
Measurement: association by text-mining

Genes (656):
SLC2A9, SLC22A12, XDH, ABCG2, SLC22A11, SLC17A1, SLC22A6, REN, INS, UMOD, SLC17A3, SLC22A8, ALB, CRP, HPRT1, GPT, IL1B, SLC22A13, IL6, SLC22A9, KHK, ACE, PDZK1, SLC16A9, NLRP3,
TNF, SLC5A2, CASP1, AGT, SLC37A4, IL18, AMPD2, ADIPOQ, AMPD3, CST3, ABCC4, LEP, SLC2A5, APOB, PNP, CCL2, AMPD1, PTH, TLR4, PRPS1, HNF1B, SLC22A7, SLC17A4, HLA-B, TGFB1,
GDA, G6PC3, NPPB, GCG, ADA, GPT2, CARMIL1, NOS3, PPARG, EDN1, HAVCR1, PTGS2, PRPS1L1, AKT1, CXCL8, APOA1, SARS2, G6PC2, IL1A, A1CF, PPARA, CKM, CKMT2, CKMT1B, CKB,
IL10, EPO, DPP4, APOM, LCN2, SLC5A8, NOX4, ICAM1, ALDH16A1, MTOR, APOE, SLC28A2, SIRT1, B2M, APRT, MYD88, SLC5A12, MLXIPL, GPX3, GLP1R, MB, GPX5, GPX8, GPX6, SLC2A2,
GPX7, GPX2, PXDNL, SLC22A1, PXDN, FGF23, SLC9A3, HMOX1, AKR1B1, SREBF1, IL17A, BCAS3, PRPSAP1, SLC12A1, SARS1, ATP4A, HNF4G, CYP3A4, ATP12A, IRS1, SLC2A4, SI, PIK3CG, SERPINE1, IFNG,
GSDMD, F2, PIK3CD, PRPS2, PIK3CB, GAPDH, AOX1, VCAM1, INHBC, MGAM, PIK3CA, GCKR, CLDN16, HMGCR, TXNIP, TLR2, AVP, NFKB1, NR3C2, F3, FGF21, GCK, SLC2A12, CD4, APOC3,
INSR, CLDN19, LPL, MPO, TRIM46, CSF3, IGF1, CASP3, SLC5A1, STAT3, ALDH2, ACTB, PNPLA3, TMEM171, PIK3C2A, RETN, SHLD2, DNAH8, SEC61A1, JUN, MSMB, NFE2L2, RETNLB, OGA, FABP1,
PCSK9, B3GNT4, MUC1, SLC22A2, PPARGC1A, CYP2C9, FXYD2, RFX3, MME, G6PD, JAK2, URAD, FN1, GHRL, DUOX2, ALDOB, DUOX1, H6PD, UBE2Q2, KL, BCL2, ALPK1, IL2, NFKBIA, SLCO1B1,
PPIG, SLC22A4, AGTR1, LRP2, POMC, ACAD10, SLC22A5, NR1H4, CD8A, NLRP1, SLC12A3, CUX2, HNF1A, HIF1A, ACLY, PPAT, YARS2, ADSL, SELE, MAPK3, CYBB, CYCS, SMAD3, SLC2A1, MMP9,
OR52E4, MTTP, RBP4, SLC22A10, LDLR, PRPSAP2, OR4F6, MMEL1, OCLN, PANX1, PIK3C3, AIM2, C3, ACE2, NLRC4, CD68, CYP2C19, MTHFR, TNNI3, IL4, INHBB, PNLIP, TP53, SLC47A1, AGL,
ZNF724, NEK7, BAX, MAF, CNIH2, NPHP1, MOCOS, SCARB1, PRTN3, SHBG, PYGL, CD36, DARS2, CYP2D6, KEAP1, TJP1, SLC2A8, SORD, SLC26A6, SPP1, CETP, CCDC63, NPPA, TNFSF11, IL1R1,
DNAJB11, PYCARD, AHSG, AFP, ATIC, LOX, LPA, GGTLC3, TKFC, IMPDH2, AMY2A, PRKAG2, AGER, FFAR2, SCARB2, NIPAL1, FOXO3, ADRB3, BAZ1B, MAPK8, CD19, CCN2, KCNJ1, LEPR, AMY2B,
KNG1, SLC20A1, TXN, PYY, PLG, SIRT3, HP, PYGM, SLC2A7, AMY1B, NOX1, NRBP1, BGLAP, GGT1, TTR, CDC42BPG, R3HDM2, GSR, HAMP, NAMPT, UCP2, CASP8, NPHS1, SOCS3, KCNQ1,
ESR1, CTNNB1, AQP2, PPARD, EGF, CDH1, HMGB1, CYP2E1, KCNA5, APOA5, SREBF2, TNFRSF11B, ATP6AP2, CASR, SLC13A3, FOXO1, LIPC, TM6SF2, NCF1, PKHD1, SLCO4C1, CAPN1, CARD8, WDR1, MMP2,
CYP2C8, SELP, CCK, SLC40A1, SRC, EGFR, CD34, NPHS2, SLC34A1, NPY, PGGT1B, ABCA1, PHKA2, TRPV5, RARS2, ADH1B, CTSB, SCD, SLC26A3, VWF, ZNF518B, IFNA1, HAO1, TRPM6, ABCB1,
ACO2, FNDC5, UGT1A6, CD38, PGF, CD5, SDC1, PFKM, GIP, UMPS, PKM, AVPR2, CYP7A1, NOX5, LARS2, SFMBT1, KCNA3, HSPA5, CPT1A, CREB1, PTPRC, CCL5, GSK3B, FGF5, CEACAM5,
SLC2A6, IL1RN, LGALS3, CYP3A5, NOS1, GRHPR, NPHP3, IL37, CASP9, HOGA1, APOL1, SUOX, UGT1A9, AMBP, ABCC2, SLC2A11, UGT2B7, GOT2, PAX2, FGF4, PPARGC1B, UCP1, NQO1, NCAM1, FTO,
OLR1, P2RX7, FGF20, AGXT, SMAD2, IRS2, FGF7, FGF22, FGF6, FGF16, KIT, PRKG2, GBE1, MC4R, GDF15, FGF17, IGF1R, RREB1, FGF18, THBD, BECN1, AHR, FGF9, SLC22A16, FABP4,
FGF3, FBP1, NPC1L1, ABCG5, SLC35A2, FGF8, GALP, FARS2, LIPE, FGF10, CLCN5, TFAM, MEST, CLDN14, CSF2, PYGB, CYBA, SLC7A9, EDNRA, ITGAM, LDHD, ARG1, ATXN2, OIT3, UGT1A4,
SLC3A1, UGT1A10, ARG2, HNF4A, IKBKB, UGT1A7, MMP3, CLDN7, CLDN1, CYP2B6, SLCO1A2, ABL1, NFAT5, IL33, IL22, AARS2, CFTR, SOD2, ELN, SLC5A10, SLC28A3, TIMP1, CLCNKB, UGT1A1, SPG21,
XPR1, MLKL, IFNA2, NLRP12, EARS2, ENPP1, COX18, UGT1A8, BCHE, SST, HDAC9, SLC47A2, MARS2, SLC9A2, MYC, SYK, MAOA, CALM3, APOC2, ACP5, SOD1, ABCC8, CA3, KDR, CYP1A2,
SLCO1B3, PLA2R1, NRXN2, CYP27B1, PON1, CNTN5, ULK1, CNIH4, GPKOW, PKD1, ADIPOR1, CALML4, SLC23A1, CALML6, CALML3, GPX4, CALML5, UGT1A3, TNFRSF1A, HLA-A, APP, SOD3, CLNK, LOC102723407, FCGR3A,
BDNF, PRKACA, PRKACG, ACHE, HSPB3, SLC29A1, CXCL10, ACACA, PTGS1, CTSS, PLAT, HADHA, ANGPTL3, XBP1, ALPL, IFNB1, PRKACB, GSDMA, SLC2A13, EIF2AK3, COL4A3, MAOB, SMLR1, MYOM2, SLC22A25,
MRPS7, SLC15A1, KCNJ11, RARRES2, FOS, SLCO2B1, ABCG1, HCAR2, PKD2, MFN2, TG, SLC22A15, DDAH2, FCGR3B, NR1I2, KLK3, YARS1, PPP3R1, PHKG2, CCR2, SLC34A3, TBL1X, SLC5A9, GPBAR1, RIPK3,
ECHS1, PNPLA2, NT5C2, ABCB11, IFNA17, NLRP6, UBAP1, MYH14, SGK1, IFNL3, TTF2, CA5B, SMAD9, GANAB, FMC1-LUC7L2, STC1, CXCL1, MMP13, MBOAT7, PTHLH, PHKA1, IFNA13, LUC7L2, KCNH2, EDNRB,
TPMT, ZNF860, ANKRD17, TNNT2, TAC1, IFNA16, IFNA10, IFNA21, IAPP, IFNA7, IFNA8, IFNA14, TYR, ZNF324, IFNA6, IFNA5, MMP1, PINK1, IFNA4, ERN1, SELENOP, PARD3B, MEPE, SERPINA1, APOA2,
CD40, ERBB2, FFAR3, NOS2, CYP1A1, HSPA4

Set: Hyperuricemia
An acquired metabolic disease that has_material_basis_in an abnormally high level of uric acid in the blood. (Human Disease Ontology, DOID_1920)
